# phosphoribosylamine-glycine ligase activity

Organism: Candidozyma auris
Source: Gene Ontology annotations
Aspect: molecular function
Evidence codes: IEA electronic annotation

Catalysis of the reaction: 5-phospho-D-ribosylamine + ATP + glycine = N(1)-(5-phospho-D-ribosyl)glycinamide + ADP + 2 H+ + phosphate.

Genes annotated directly (2):
- B9J08_001606: enables, IEA
- CJI97_001704: enables, IEA

Identifier: GO:0004637
Parent terms: is a ligase activity, forming carbon-nitrogen bonds
